gastrointestinal stromal tumor
Mus musculus, Rat Genome Database disease ontology annotations

All tumors in the GASTROINTESTINAL TRACT arising from mesenchymal cells (MESODERM) except those of smooth muscle cells (LEIOMYOMA) or Schwann cells (SCHWANNOMA).

Identifier: DOID:9253
Synonyms: GANT; gastrointestinal stromal neoplasm; gastrointestinal stromal neoplasms; Gastrointestinal Stromal Sarcoma; gastrointestinal stromal tumors; gastrointestinal stromal tumour
Parent terms: is a gastrointestinal system cancer; is a Connective Tissue Neoplasms; is a Gastrointestinal Neoplasms
Child terms with annotated genes: Carney-Stratakis syndrome (6)
Evidence codes: IAGP association of genotype and phenotype; ISO sequence orthology

Genes annotated directly (79):
- Apc (APC, WNT signaling pathway regulator): ISO from ClinVar PMID:25741868
- Atm (ataxia telangiectasia mutated): ISO from ClinVar PMID:11606401
- B9d1 (B9 protein domain 1): ISO from CTD PMID:27793025
- Bag6 (BCL2-associated athanogene 6): disease progression, ISO PMID:28197361
- Boc (BOC cell adhesion associated, oncogene regulated): ISO from CTD PMID:27793025
- Braf (B-Raf proto-oncogene, serine/threonine kinase): IAGP from MouseDO
- C2cd3 (C2 calcium-dependent domain containing 3): ISO from CTD PMID:27793025
- Cc2d2a (coiled-coil and C2 domain containing 2A): ISO from CTD PMID:27793025
- Cd3e (CD3 antigen, epsilon polypeptide): ISO from CTD PMID:27793025
- Cdon (cell adhesion associated, oncogene regulated): ISO from CTD PMID:27793025
- Csf1r (colony stimulating factor 1 receptor): ISO PMID:21171987
- Ctnna1 (catenin alpha 1): ISO from CTD PMID:27793025
- Disp1 (dispatched RND transporter family member 1): ISO from CTD PMID:27793025
- Dmd (dystrophin, muscular dystrophy): ISO from CTD PMID:24793134
- Dyrk2 (dual-specificity tyrosine phosphorylation regulated kinase 2): ISO from CTD PMID:27793025
- Elp4 (elongator acetyltransferase complex subunit 4): ISO from CTD PMID:27793025
- Entrep3 (endosomal transmembrane epsin interactor 3): ISO from ClinVar PMID:28492532
- Fbxo28 (F-box protein 28): ISO from ClinVar PMID:28492532
- Flt3 (FMS-like tyrosine kinase 3): ISO PMID:21171987
- Foxf1 (forkhead box F1): ISO from CTD PMID:27793025
- Gli1 (GLI-Kruppel family member GLI1): ISO from CTD PMID:27793025
- Gli2 (GLI-Kruppel family member GLI2): ISO from CTD PMID:27793025
- Gli3 (GLI-Kruppel family member GLI3): ISO from CTD PMID:27793025
- Glis2 (GLIS family zinc finger 2): ISO from CTD PMID:27793025
- Gpr161 (G protein-coupled receptor 161): ISO from ClinVar PMID:28492532
- Hhat (hedgehog acyltransferase): ISO from CTD PMID:27793025
- Hhip (Hedgehog-interacting protein): ISO from CTD PMID:27793025
- Hipk1 (homeodomain interacting protein kinase 1): ISO from CTD PMID:27793025
- Hipk2 (homeodomain interacting protein kinase 2): ISO from CTD PMID:27793025
- Ift172 (intraflagellar transport 172): ISO from CTD PMID:27793025
- Ift52 (intraflagellar transport 52): ISO from CTD PMID:27793025
- Ift88 (intraflagellar transport 88): ISO from CTD PMID:27793025
- Igfn1 (immunoglobulin-like and fibronectin type III domain containing 1): ISO from ClinVar PMID:28492532
- Ihh (Indian hedgehog): ISO from CTD PMID:27793025
- Kif3a (kinesin family member 3A): ISO from CTD PMID:27793025
- Kit (Kit proto-oncogene receptor tyrosine kinase): IAGP from MouseDO; ISO from OMIM; ISO from ClinVar PMID:10224103; 2 more | disease progression, ISO PMID:30983504
- Mapkapk2 (MAP kinase-activated protein kinase 2): ISO from ClinVar PMID:28492532
- Mir221 (microRNA 221): ISO PMID:21132270
- Mir222 (microRNA 222): ISO PMID:21132270 | disease progression, ISO PMID:30983504
- Mthfr (methylenetetrahydrofolate reductase): ISO from ClinVar PMID:10196703; ISO from ClinVar PMID:11418485
- Mtr (5-methyltetrahydrofolate-homocysteine methyltransferase): ISO from ClinVar PMID:10323741
- Mtrr (5-methyltetrahydrofolate-homocysteine methyltransferase reductase): ISO from ClinVar PMID:25227144
- Ndst1 (N-deacetylase/N-sulfotransferase (heparan glucosaminyl) 1): ISO from CTD PMID:27793025
- Nf1 (neurofibromin 1): ISO from ClinVar PMID:25741868
- Nf2 (neurofibromin 2): ISO PMID:11123422
- Nme7 (NME/NM23 family member 7): ISO from CTD PMID:27793025
- Npc1 (NPC intracellular cholesterol transporter 1): ISO from CTD PMID:27793025
- Or2t29 (olfactory receptor family 2 subfamily T member 29): ISO from ClinVar PMID:28492532
- Or2t6 (olfactory receptor family 2 subfamily T member 6): ISO from ClinVar PMID:28492532
- Parp1 (poly (ADP-ribose) polymerase family, member 1): ISO from ClinVar PMID:28492532
- Pdgfra (platelet derived growth factor receptor, alpha polypeptide): ISO from ClinVar PMID:12522257; ISO from ClinVar PMID:16199547; ISO from CTD PMID:20028860
- Ppfia4 (protein tyrosine phosphatase, receptor type, f polypeptide (PTPRF), interacting protein (liprin), alpha 4): ISO from ClinVar PMID:28492532
- Prdx6 (peroxiredoxin 6): ISO from ClinVar PMID:28492532
- Ptch1 (patched 1): ISO from CTD PMID:27793025
- Ptch2 (patched 2): ISO from CTD PMID:27793025
- Rab23 (RAB23, member RAS oncogene family): ISO from CTD PMID:27793025
- Rb1 (RB transcriptional corepressor 1): ISO from CTD PMID:27793025
- Rpl24 (ribosomal protein L24): ISO from CTD PMID:27793025
- S100a3 (S100 calcium binding protein A3): ISO from ClinVar PMID:28492532
- Sall3 (spalt like transcription factor 3): ISO from CTD PMID:27793025
- Sdha (succinate dehydrogenase complex, subunit A, flavoprotein (Fp)): ISO from ClinVar PMID:10976639
- Sdhb (succinate dehydrogenase complex, subunit B, iron sulfur (Ip)): ISO from CTD; ISO from OMIM; ISO from ClinVar PMID:11404820; 5 more
- Sdhc (succinate dehydrogenase complex, subunit C, integral membrane protein): ISO from CTD; ISO from OMIM; ISO from ClinVar PMID:11062460
- Selp (selectin, platelet): ISO from ClinVar PMID:28492532
- Setd2 (SET domain containing 2): exacerbates, ISO PMID:26338826
- Shh (sonic hedgehog signaling molecule): disease progression, ISO PMID:17007023
- Shmt1 (serine hydroxymethyltransferase 1 (soluble)): ISO from ClinVar PMID:25227144
- Slco1b2 (solute carrier organic anion transporter family, member 1b2): treatment, ISO PMID:29054076
- Smo (smoothened, frizzled class receptor): ISO from CTD PMID:27793025
- Stim1 (stromal interaction molecule 1): ameliorates, ISO PMID:29957833
- Stk36 (serine/threonine kinase 36): ISO from CTD PMID:27793025
- Sufu (SUFU negative regulator of hedgehog signaling): ISO from CTD PMID:27793025
- Tert (telomerase reverse transcriptase): susceptibility, ISO PMID:26372813
- Tgfbr2 (transforming growth factor, beta receptor II): ISO from CTD PMID:27793025
- Tmem17 (transmembrane protein 17): ISO from CTD PMID:27793025
- Tmem231 (transmembrane protein 231): ISO from CTD PMID:27793025
- Tstd1 (thiosulfate sulfurtransferase (rhodanese)-like domain containing 1): ISO from ClinVar PMID:28492532
- Tulp3 (TUB like protein 3): ISO from CTD PMID:27793025
- Zbtb11 (zinc finger and BTB domain containing 11): ISO from CTD PMID:27793025

Further genes annotated to more specific terms (4):
2310030G06Rik, Mir34b, Mir34c, Sdhd
